histone H2A deubiquitinase activity
Bos taurus, Gene Ontology annotations

A histone deubiquitinase that cleaves ubiquitin from a histone H2A protein to which it is conjugated.

Identifier: GO:0140950
Parent terms: is a histone deubiquitinase activity
Aspect: molecular function
Evidence codes: IEA electronic annotation; ISS sequence or structural similarity

Genes annotated directly (3):
- BAP1 (BRCA1 associated deubiquitinase 1): enables, IEA
- USP16 (ubiquitin specific peptidase 16): enables, ISS; IEA
- USP3 (ubiquitin specific peptidase 3): enables, IEA
